# HOPS complex

Organism: Homo sapiens
Source: Gene Ontology annotations
Aspect: cellular component
Evidence codes: IBA biological aspect of ancestor; IDA direct assay; IEA electronic annotation; IMP mutant phenotype; NAS non-traceable author statement

A multimeric protein complex that associates with the vacuolar membrane, late endosomal (multivesicular body) and lysosomal membranes. HOPS is a tethering complex involved in vesicle fusion.

Genes annotated directly (12):
- STX17 (syntaxin 17): colocalizes with, IDA PMID:24554770
- VPS33B (VPS33B late endosome and lysosome associated): part of, IDA PMID:19109425
- HOOK1 (hook microtubule tethering protein 1): colocalizes with, IDA PMID:18799622
- VPS39 (VPS39 subunit of HOPS complex): part of, IDA PMID:19109425; IDA PMID:23901104; NAS PMID:24554770; IDA PMID:37821429
- HOOK3 (hook microtubule tethering protein 3): colocalizes with, IDA PMID:18799622
- VPS41 (VPS41 subunit of HOPS complex): part of, IDA PMID:19109425; IDA PMID:23901104; NAS PMID:24554770; IMP PMID:33851776; 3 more
- VPS11 (VPS11 core subunit of CORVET and HOPS complexes): part of, IDA PMID:19109425; IDA PMID:23901104; NAS PMID:24554770; IDA PMID:37821429; 1 more
- HOOK2 (hook microtubule tethering protein 2): colocalizes with, IDA PMID:18799622
- VPS33A (VPS33A core subunit of CORVET and HOPS complexes): part of, IDA PMID:19109425; IDA PMID:23901104; NAS PMID:24554770; IDA PMID:25783203; 1 more
- AKTIP (AKT interacting protein): colocalizes with, IDA PMID:18799622
- VPS18 (VPS18 core subunit of CORVET and HOPS complexes): part of, IDA PMID:19109425; IDA PMID:23901104; NAS PMID:24554770; IDA PMID:37821429; 1 more
- VPS16 (VPS16 core subunit of CORVET and HOPS complexes): part of, IDA PMID:19109425; IDA PMID:23901104; NAS PMID:24554770; IDA PMID:25783203; 2 more

Shown not to apply (2):
- VIPAS39 (VPS33B interacting protein, apical-basolateral polarity regulator, spe-39 homolog): part of, IDA PMID:25783203
- VPS33B : part of, IDA PMID:25783203

Identifier: GO:0030897
Parent terms: is a membrane protein complex; is a vesicle tethering complex
Child terms with annotated genes: vacuolar HOPS complex (2)
